# actin-filament cross-linking activity

Organism: Schizosaccharomyces pombe
Source: Gene Ontology annotations
Aspect: molecular function
Evidence codes: IDA direct assay; ISO sequence orthology

An adaptor activity that brings together two actin filaments, enabling the bundling or networking of actin filaments (F-actin).

Genes annotated directly (3):
- ain1 (alpha-actinin): enables, ISO PMID:11294907
- fim1 (fimbrin): enables, IDA PMID:11694585
- stg1 (SM22/transgelin-like actin-modulating protein Stg1): enables, IDA PMID:16256112

Identifier: GO:7770064
Synonyms: actin filament cross-linking activity; actin filament crosslinking activity; F-actin cross-linking activity
Parent terms: is a cytoskeletal adaptor activity
